Set: NKX6-1 human tf ARCHS4 coexpression
Species: Homo sapiens
Database: Enrichr library ARCHS4 TFs Coexp
Set type: genes whose expression correlates most with the named gene across public RNA-seq samples
Resource: http://amp.pharm.mssm.edu/archs4

Genes (299):
ABCC8, ABCC9, AC008522.1, AC090958.1, AC105339.1, AC111200.2, ADCYAP1, AGBL4, AK6P1, AKT3, ANKRD36BP1, AQP6, ARID4A, ARIH2OS, ARK2C, ASF1B, BASP1, BEX1, BEX2, BEX5, BTBD8, BTBD9, BUB1B-PAK6, C11orf96, C14orf132,
CADM1, CADPS, CASR, CCDC140, CDH22, CELF4, CFAP107, CFC1B, CHCHD2P9, CHGA, CHGB, CIROZ, CNPY1, CNTN4, CPE, CSNK1E, CSRNP3, CTD-2528L19.3, CTD-3088G3.8, CXXC4, CYP51A1P1, DAQB-143M3.10, DCLK2, DDX50P1, DIPK2A,
DISP2, DMRTA2, DNAJB1, DNAJC12, DNASE2B, DPP6, DRD5, DSTNP2, DTX4, EEF1A1P2, ELAPOR1, ELAVL2, ELAVL4, EMC3-AS1, EN1, EN2, ENTHD1, ENTPD3, EPHB2, ERAS, ERC2, ERO1B, ETF1P2, EXOC5P1, FAM222A,
FAM229B, FAM43B, FBXO6, FFAR1, FMC1, FOXF2, FOXS1, FRG2C, FXYD2, G6PC2, GAD2, GDF5-AS1, GEM, GEMIN6, GLP1R, GLRX3P2, GNAS, GPR173, GRAMD4P3, GSTA7P, H4C3, HADH, HAMP, HEMK1, HEPACAM2,
HES1, HIGD1B, HNF1A, HSP90AA1, HSP90AA2P, HSPA1A, IAPP, ID4, IFT22, IL18BP, IL22RA2, INPP5B, INS, INS-IGF2, INSM1, IRX2, ISCA2P1, ISL1, ITIH5, JUN, KCNB2, KCNJ8, KCNK16, KCNK3, KCNMB1,
KIAA0408, KLF2P2, KLHL42, KRT8P13, LRRC53, MAFA, MAPK6P3, MARCKSL1, MARK2P9, MGAT4C, MNX1, MRLN, MT-ATP8, MTATP8P2, MTCO3P12, MTCO3P13, MTUS2, MYEF2, MYO3A, NBEAL1, NCALD, NCAM1, NDUFV3, NEK5, NEUROD1,
NHLH2, NKAPD1, NKX2-2, NNAT, NPM1P19, NPM1P41, NPM1P48, NPPC, NPTX2, NR0B1, NR2F2, NRARP, NTN1, ODAPH, OPHN1, OPRD1, OR4F13P, PACRG, PAK3, PAM, PARM1, PARP4P1, PAX6, PCDH8, PCDHA9,
PCDHB13, PCSK1, PCSK2, PDX1, PEG3, PFKFB2, PITHD1, PLCE1, PLCXD3, PLXDC1, PNMA2, POM121L1P, POU3F2, POU3F3, POU3F4, PPP2CB, PPT2-EGFL8, PRAC2, PSPN, PTCH1, PTMA, PTPRN, PTPRN2, QPCT, RAB3B,
RAD1P1, RASGRF1, RASSF10, RBP1, RCAN3, RHOT1P1, RIN2, RP1-283E3.4, RP1-296G17.3, RP11-1046B16.1, RP11-10G12.2, RP11-159H10.1, RP11-166N6.3, RP11-192M23.1, RP11-23E10.4, RP11-252I14.2, RP11-266I3.1, RP11-331F4.1, RP11-333E13.2, RP11-382A20.3, RP11-392O18.2, RP11-555K12.1, RP11-574K11.31, RP11-680E19.1, RP11-722G7.1,
RP3-347M6.2, RP5-994D16.11, RPH3AL, RPL12P2, RPL37, RPL37A, RPL6P2, RPL7AP8, RPL9, RPS11P6, RRAGD, RTL5, RTN4, SCG2, SCG3, SCG5, SCGN, SENP7, SERTAD4BP, SHH, SHISA3, SHISA6, SHISAL2B, SIM1, SLC25A34,
SLC30A8, SLC51A, SLC52A1, SLC7A8, SLC9A7P1, SNURF, SORCS3, SOX2, SOX9, SPC25, SPON1, SPSB4, SRGAP3, SSTR2, ST18, STMN1, STMN2, SUMO2, SUPT20HL1, SYT13, SYT4, SYT7, TAOK3, TBC1D24, TCEAL7,
TCEAL9, TFDP3, TMED6, TMEM14DP, TMEM63C, TMSB10, TMSB15B, TMX4, TNRC6B, TTC8, TUBA1C, TVP23B, UBE2QL1, UCN3, VWA5B2, WNT4, WSCD2, XXBAC-BCX105D18.9, ZBTB20, ZC2HC1A, ZNF503, ZNF639, ZNF844, ZNF90P3
